Organism: Gallus gallus
Source: miRDB v6.0
Method: targets predicted by MirTarget, scored from 50 to 100; a score above 80 is most likely real

Predicted targets, score 80 to 90 (27):
ARRDC3, ATAD1, ATP6V1C1, ATXN2, BAZ1A, CDYL2, CETN4, CPEB3, EPC2, EVL, FAM161B, FGD3, GDF10, GOPC, KDM3B, MCEE, MITF, MYCN, NMBR, OTOA, P2RY12, QKI, SLITRK4, TPCN2, UNC50,
VSTM2B, ZC3H7A

Predicted targets, score 90 to 100 (13):
PPARGC1A, PLCH2, LOC771560, ATP2B1, DNAJC6, FNDC3B, GABRA1, CPN2, MLLT10, EPHX1, HAUS6, JMJD1C, DLX5

Transcript models since retired from RefSeq, score 80 or more (21):
XM_015285697, XM_015294560, XM_015287472, XM_004941419, XM_015294559, XM_015293641, XM_015286659, XM_015276045, XM_015286660, XM_015288100, XM_015287473, XM_015280096, XM_015288839, XM_015294561, XM_015282021, XM_015276224, XM_015293637, XM_015277127, XM_004945303, XM_015276955, XM_015275975

microRNA: gga-miR-20a-3p
